# GPCRs Orphan WP1398

Organism: Mus musculus
Source: Enrichr library WikiPathways 2024 Mouse
Set type: genes taking part in a curated pathway
Resource: https://www.wikipathways.org/

Genes (18):
- Gpr165 (G protein-coupled receptor 165)
- Gpr179 (G protein-coupled receptor 179)
- Adgrf2 (adhesion G protein-coupled receptor F2)
- Gpr155 (G protein-coupled receptor 155)
- Gpr108 (G protein-coupled receptor 108)
- Gpr161 (G protein-coupled receptor 161)
- Tpra1 (transmembrane protein, adipocyte asscociated 1)
- Gpr137 (G protein-coupled receptor 137)
- Gpr137b (G protein-coupled receptor 137B)
- Gpr107 (G protein-coupled receptor 107)
- Adgrf5 (adhesion G protein-coupled receptor F5)
- Gpr4 (G protein-coupled receptor 4)
- Adgrg4 (adhesion G protein-coupled receptor G4)
- Gpr31b (G protein-coupled receptor 31, D17Leh66b region)
- Gphr (golgi pH regulator)
- Gpr180 (G protein-coupled receptor 180)
- Wls (wntless WNT ligand secretion mediator)
- Gpr137c (G protein-coupled receptor 137C)
